Set: Rab-GTPase-TBC domain
Species: Homo sapiens
Database: Harmonizome dataset InterPro Predicted Protein Domain Annotations
Link: https://www.ebi.ac.uk/interpro/entry/IPR000195
Set type: protein domain
Association: protein-protein domain associations by sequence similarity to domain signatures
Measurement: association by computational motif search

Genes (54):
- EVI5 (ecotropic viral integration site 5)
- EVI5L (ecotropic viral integration site 5 like)
- GRTP1 (growth hormone regulated TBC protein 1)
- LOC101060321
- LOC101060351
- LOC101060376
- LOC101060389
- LOC102723859
- LOC102724862
- RABGAP1 (RAB GTPase activating protein 1)
- RABGAP1L (RAB GTPase activating protein 1 like)
- SGSM1 (small G protein signaling modulator 1)
- SGSM2 (small G protein signaling modulator 2)
- SGSM3 (small G protein signaling modulator 3)
- TBC1D1 (TBC1 domain family member 1)
- TBC1D10A (TBC1 domain family member 10A)
- TBC1D10B (TBC1 domain family member 10B)
- TBC1D10C (TBC1 domain family member 10C)
- TBC1D12 (TBC1 domain family member 12)
- TBC1D13 (TBC1 domain family member 13)
- TBC1D14 (TBC1 domain family member 14)
- TBC1D15 (TBC1 domain family member 15)
- TBC1D16 (TBC1 domain family member 16)
- TBC1D17 (TBC1 domain family member 17)
- TBC1D19 (TBC1 domain family member 19)
- TBC1D2 (TBC1 domain family member 2)
- TBC1D20 (TBC1 domain family member 20)
- TBC1D21 (TBC1 domain family member 21)
- TBC1D22A (TBC1 domain family member 22A)
- TBC1D22B (TBC1 domain family member 22B)
- TBC1D23 (TBC1 domain family member 23)
- TBC1D24 (TBC1 domain family member 24)
- TBC1D25 (TBC1 domain family member 25)
- TBC1D26 (TBC1 domain family member 26)
- TBC1D28 (TBC1 domain family member 28)
- TBC1D29P (TBC1 domain family member 29, pseudogene)
- TBC1D2B (TBC1 domain family member 2B)
- TBC1D30 (TBC1 domain family member 30)
- TBC1D31 (TBC1 domain family member 31)
- TBC1D32 (TBC1 domain family member 32)
- TBC1D3B (TBC1 domain family member 3B)
- TBC1D3C (TBC1 domain family member 3C)
- TBC1D3F (TBC1 domain family member 3F)
- TBC1D3H (TBC1 domain family member 3H)
- TBC1D4 (TBC1 domain family member 4)
- TBC1D5 (TBC1 domain family member 5)
- TBC1D7 (TBC1 domain family member 7)
- TBC1D8 (TBC1 domain family member 8)
- TBC1D8B (TBC1 domain family member 8B)
- TBC1D9 (TBC1 domain family member 9)
- TBC1D9B (TBC1 domain family member 9B)
- TBCK (TBC1 domain containing kinase)
- USP6 (ubiquitin specific peptidase 6)
- USP6NL (USP6 N-terminal like)
